Organism: Homo sapiens
Source: ChEA3, GTEx co-expression library
Content: the 300 genes whose expression follows the factor's most closely across GTEx samples

Co-expressed genes (300):
PLK3, SNORD10, NFIL3, JUNB, SERTAD3, CEBPB, PPP1R15B, KDM6B, MCL1, PLAUR, ZNF394, SERTAD1, DUSP1, MAP3K8, GTPBP1, PIGA, ERF, FOSL2, ARID5A, ITPRIP, KLF2, SNORA48, PPP1R15A, C5AR1, MAFF,
NFKBID, OSM, IER2, SOCS3, PXN-AS1, FBXW4P1, SEMA3F-AS1, ZFP36, MIDN, SNORD35B, NXT1, RELA, CCNL1, RNF122, PNRC1, ARAP1-AS2, SNAI1, JOSD1, RARA, NLRP3, GADD45B, LCP2, ATG2A, ELL, RAB20,
NFKBIZ, TNFRSF1B, DENND3, GLA, CHD1, SLC2A3, NINJ1, HCAR2, CARD19, BCL3, KAT6A, CCDC9, JUND, HCAR3, RLF, TLE3, INE1, RIPK2, RELT, RASSF1, H2AC20, SH2D2A, SNORA70, DCUN1D3, ING1,
STX11, SYTL3, TREM1, SLA2, KLF6, CRTC2, CD7, TRIB1, PELI1, H1-3, ZC3H12A, CD300E, REL, CYTIP, SBNO2, CCRL2, PYHIN1, AREG, EMD, ICAM2, SAT1, H1-4, AGO2, CD96, MSN,
GZMB, ERICH1, KIR3DL2, ZBTB21, KLRB1, ARL5B, CD247, TGFB1, SNORD89, PTPRE, FCAR, KLRD1, PRKD2, RRN3P2, FMNL1, TBX21, PRKCH, RMC1, PTGER4, FLT3LG, MXD1, ELF4, RAB44, FOSB, CTSW,
POU5F1P3, GZMM, DOK2, FASLG, FCRL6, KIR3DX1, SAMD3, SNORD83B, ASTL, PIK3R5, CASS4, EIF4A3, MRFAP1L1, CCR4, ARV1, ICOS, HCST, BTG2, PRF1, H2BC18, HLA-B, SNORA52, CD55, TAMALIN, CD40LG,
MYADM, PER1, PPP1R18, ZAP70, SIGLEC17P, MIR3909, SNORA27, CNOT6L, GCNT7, RIT1, TSPAN32, ITK, CD99P1, KIR2DL4, HAVCR2, XCL2, AGGF1, SNORD35A, ADAMTSL4-AS1, MCOLN1, RNASEK, KIR3DL1, KIR2DL3, FXYD5, SH2D1A,
CD101, CHSY1, TNFRSF4, MIR27A, TNFAIP3, NKG7, TXK, CD5, HECA, PIM1, NAMPT, SNORA68, TAGAP, JMJD6, CXCR4, CD244, KLRK1, ANXA2R, NMUR1, NCR3, CD93, KLRF1, PCED1B-AS1, SNHG15, HUS1B,
DHX34, KCNA3, ATF3, PLEK, STX4, KIAA0040, EXD2, NKAPD1, ZNFX1, LITAF, CEBPD, RYBP, NCR1, STX5, HBA2, STK17B, H2AC21, VNN3P, SH3TC1, ADGRG3, MAP2K3, MAP3K2, SNORD12B, STK10, NEDD9,
NUTM2B-AS1, DEDD, KIR2DL1, MKKS, TIGIT, GNA13, NDEL1, ABHD5, LIM2, CD300LB, SDE2, B4GALT3, CDC42SE1, NFKBIA, BIN3, TIPARP, CXCL8, XCL1, TNFRSF10A, PRSS57, ADAM8, TMIGD2, CMTM7, KLRC4, ANKRD44,
IL12RB1, TSN, NOD2, ZYX, NOCT, IL4R, RABGEF1, GRAMD1A, RELB, CD300A, CD3E, SLFN12L, GZMH, RNF166, RIN3, ZBP1, AKNA, TNFSF8, ADGRE5, PTGS2, STAT3, DGCR11, SLC15A3, RILPL2, LUCAT1,
LSP1, CLEC7A, CD6, ZNF302, NFATC2, YAE1, CCDC25, TOGARAM1, TRAT1, HELB, TAL1, KIR2DS4, HELZ2, CD300C, TLR2, WIPF1, MBLAC2, SP2, THBD, CSGALNACT2, TRPV2, PEX11B, HBB, RHBDF2, SIPA1

Transcription factor: CSRNP1 (cysteine and serine rich nuclear protein 1)
